NCIH1184
Homo sapiens, Harmonizome dataset CCLE Cell Line Gene Expression Profiles

disease: carcinoma; small cell lung cancer (lung primary) (Cell Line Ontology, CLO_0007983)

Set type: cell line
Association: gene-cell line associations by differential expression of gene across cell lines
Measurement: gene expression by microarray

High expression (612):
BTBD17, RHBDL3, DLL1, DNALI1, SNCAIP, RORB, TOX3, FUT9, SLC17A6, FABP7, GABRG2, LOC284648, SUV39H2, ZNF232, PHIP, GAS2, ZNF112, SUMO4, LUC7L3, DHX40, PLEKHA1, GNL2, GADD45G, HSPH1, C17orf75,
ZNF10, ISL1, RSKR, TIGD3, MEAF6, TOP2A, CNTN4, CFAP91, DGKB, DLL3, FAT3, BMAL1, ZSCAN12, MAGEE2, CKAP2, RCOR2, AIRIM, ZCCHC18, GRIP1, GINS2, SMARCE1, CDCA8, MBTD1, ZNF682, TEPSIN,
SF3A3, LOC100506797, MATCAP1, MIAT, DCHS2, SNIP1, C1orf122, VWDE, RANBP6, CHD9, EPHA6, PCDHA9, CRB1, ZNF397, IRAK1BP1, MTF1, ATAT1, ZNF92, NOL11, NELL2, PNMA8A, GPR19, SIX1, THSD7A, ZSCAN23,
UTP11, TSPYL4, TACC2, ENOX2, KIF19, ADGRB3, SOX1, ZNF268, NAA16, RGS8, TRIM36, ZNF684, PCDHB9, DNER, LYZL4, EN2, CCDC89, ZFP69, ZNF585A, CLCN5, SPTB, ZBTB5, CTPS1, SPHKAP, PNISR,
KANSL1-AS1, EXO5, ERH, GRM8, GUCY1B2, TMEM196, KRT9, PSMC3IP, GNGT1, ZNF227, PABPC1L2B, MPDZ, DYNLT2B, ZFP90, ZFP69B, TAF15, LRFN5, RBM4B, KCNA5, SARM1, SVIP, NFYC, DNAJA1, MTCL3, SKA2,
LCA5, SLC16A7, CCDC177, DEK, PROCA1, ZNF521, ZFP37, DPP6, HES6, LINC00687, SLC32A1, MEGF10, ZNF287, LHFPL3, DDX5, IGSF11, ZNF234, SAXO6, PKIB, GALP, RFX4, RGS16, AARSD1, HNRNPH3, CYSLTR2,
CNTN6, RHOT1, MIS12, PAIP2, TADA2A, PPM1L, STXBP4, DPYSL4, VEZF1, ZNF620, PABPC5, SPAG5, GPR158, RGS12, DCAF5, TLK2, DMTF1, GPATCH8, ZNF84, MTNAP1, CBX3, TAOK1, HMGN3, ZFP1, ZSCAN16,
PPP2R2B, SLCO1A2, NAA40, NSF, TECTA, KANSL2, TEFM, ZNF138, CNPY1, HEYL, CDH7, CELF5, PPM1D, FANCG, ZNF680, LOC285847, KANSL1, ZNF302, SIX6, MCRIP1, ZDHHC15, SFTA3, GPALPP1, CENPF, ABAT,
ZNF91, LOC100507277, RIMS3, EME1, UBA2, DDX42, ZNF891, PCDHB2, CYLC2, APPBP2, ZNF793, CEP95, PPM1E, BPTF, MSANTD4, GHRH, ZNF850, C2orf80, ZNF568, FBXO5, HPCAL4, TBX3, PRDM13, PXMP2, G6PC3,
ZNF420, SERTM1, TOGARAM1, ZMAT4, APOC1P1, GPR12, LOC100294362, RLF, CBX2, DDX52, CDKN1B, KCTD2, COL21A1, USP30, ZNF271P, IRX1, SATB2, SYT1, SMAD9, CIP2A, ZNF606, ENTREP1, DNAL1, NKX2-1-AS1, DCTN3,
ZNF385A, LOC730098, ODAD4, KIRREL3, CKB, SLCO6A1, SLC36A4, CELF6, KIAA1210, CCNB3, PURG, PHF2P1, LSM5, OR12D3, YRDC, ATP6V1G2, MANEA, TMSB15B, SLITRK2, GPR161, ZBTB8B, MAGOHB, NKX3-2, ZNF260, COL2A1,
ALX3, NAP1L5, NCAN, UGT3A1, TRIT1, MED4, DNAJB5, CRY1, PCNA, RPS6KC1, TRIM37, ZNF660, KBTBD7, CSRNP3, USPL1, FGD3, MANEAL, CAMK1D, ZNF695, DCLRE1C, ZBBX, MCM8, TCEAL2, RARS2, ALMS1,
FMR1, ZNF738, KLHL25, CACNG7, GAD2, KCNT2, FKBP3, HMGB3P1, LAMB4, FAM181A, NDUFB6, ZNF567, NOL4, KHDRBS2, C17orf100, PPP1R17, RIT2, KLC1, CALHM4, MSL1, KMT2E, ARMCX4, TRAF3IP2-AS1, PRR3, MARCHF6,
ZNF573, STIP1, ABCD4, PNMA1, MUC15, UNC79, TAFA4, HSF2, KRABD2, SUGT1, RUNX1T1, CPT1C, ADNP2, ATL1, C6orf118, MFSD2A, ZFYVE26, ATP6V0A1, NRSN1, POU4F2, SUPT20H, THSD7B, ZNF594, CDC14C, PCBP3,
SYNRG, ZBED8L, DPYSL5, PCDH19, ZBTB35, POLI, COIL, UTP14C, SEPTIN7P2, MAGEL2, MYCL, PLEKHG1, CEP76, AKIRIN1, DPF1, TMEM132B, VPS45, LRCH2, KLHL9, SHPRH, ZNF100, CCAR1, KALRN, TMSB15A, TUBB2B,
ARF2P, RFX3, LIN52, PDZD4, ELAPOR2, ZNF226, NSRP1, ZNF664, ZNF638, FGF14, ZNF830, ZNF254, NPM2, INTS7, CDKN2B-AS1, ZNF71, STH, ALDH8A1, ZNF547, CCDC169, JAKMIP2, STAG1, RUNDC1, KRT10, GPR88,
RBM12B, NT5C3B, SUZ12, TMEM132D, TUBA1A, HDAC2, TAFA1, TMEM35A, DPF2, CENPV, TADA1, ZNF713, PAK3, EML5, HHATL, CEP162, ZNF117, BEX5, PCDHGA1, ZNF473, MAP6, HSBP1, HNRNPD, TTK, REV3L,
ZNF48, PTPN5, ZNF235, ZMPSTE24, MS4A15, GPRASP3, DDX25, PDS5B, ZNF883, CLDN5, ZPBP, PAFAH1B3, CNTLN, DRAXIN, MKS1, ZNF551, TOMM5, USP42, ZNF300, TCF24, FAM215A, KLHDC8A, ZNF835, ZNF207, HES5,
MED1, PRB4, PHF21B, CNKSR2, ZNF253, ACTL6A, ACAA2, RPAIN, ZNF781, HEATR6, CASC3, PSIP1, CREB1, ZBED5, STMN2, GRM7, ZNF821, RNF38, NKX6-1, AK9, DLEU2, PLEKHM1, STMN4, CDH10, SPOP,
ZNF667, FAM66C, ZNF518B, ZNF222, NKX2-1, VASH2, GDAP1L1, NDUFS5, WASF1, RSPRY1, GPR137C, NUDT10, ZNF286A, RIC8B, ZIK1, PIN4, TIA1, KIAA0753, ZNHIT3, RBFOX3, LRRC49, NAE1, PGBD5, ZNF583, RIIAD1,
TNRC6C, ACTL6B, ST8SIA2, GOSR1, CDO1, ORC6, SMTNL1, TMEM94, TMEM98, SHD, FNDC5, HNRNPLL, EFHC1, PLCH1, PCDHB12, ZNF711, C14orf132, LOC645321, EIF4A3, CWC25, ZNF320, MBIP, SLC5A12, ASTN1, SIAH3,
KANSL1L, ANAPC7, NACAD, GPR83, NKAIN2, ZNF140, ZNF223, LOC727924, ZNF180, SLITRK4, ZNF649, LAG3, ZNF417, RUNDC3B, ZNF615, TPH2, DOP1A, SMPDL3A, SRCIN1, ZNF471, NXF1, KBTBD6, ENKD1, GJC1, DHX9,
SENP7, APC, SKIC3, KIAA0087, BRMS1L, ZNF582, XPR1, SOCS7, RUNDC3A, GABRB2, SLC6A8, DELEC1, LRRTM2, IST1, ZNF675, SPAG9, IFT20, UBB, ARHGAP19-SLIT1, KLF12, ASCL1, ANAPC11, WBP4, DLEC1, LYSMD4,
CELF4, SNAP91, MAPK10, CNTFR, ZNF428, FANCC, ZNF566, ZNF43, IFI27L1, TBPL1, GKAP1, MARCKS, ALYREF, ASB16, NAP1L3, PABPC4L, H2AC15, COX11, LHX2, CEP41, ZNF571, TPGS2, SYT6, PPFIA2, CDKN2C,
ZCCHC12, CRNDE, AMER2, NUMBL, ZSCAN21, TAS1R1, LRRC3B, POU4F1, FUBP3, FAM171A2, CCDC112, LOC728392

Low expression (370):
CLIC1, DLL4, RABGGTA, ORAI1, DNPEP, RNF31, EDEM2, CLEC4C, DRG2, ODAD1, SLC39A11, RNPEPL1, CTBS, ZFP36L2, PNPLA6, TMEM87B, TXN, TBL3, CEBPB, FAH, SACK1E, LRRC3, MYOG, COQ10B, DYNLT5,
SNHG8, GMPPA, PISD, MAP4, TEX264, PIGB, JUNB, PTGES2, PEDS1, NPM1, TMEM61, LILRB1, NCLN, PRDM8, ALDOA, ATG16L1, MIR23AHG, TNFRSF11B, NAGPA, ALPK1, SBNO2, MAP2K1, CFAP46, B3GNT2, COLGALT1,
SMTN, TBC1D9B, RAD23A, TRIM38, LY6D, CCDC78, WNT6, RPL37A, HECTD3, ZFYVE19, MS4A12, NFS1, IL36R, DMP1, NR6A1, SNHG3, SLC26A6, CT62, POFUT1, ANXA11, ERCC2, TMEM127, FXYD1, PCYT2, BCKDK,
TIMP1, SPACA3, RHOG, PMM2, GPR156, GYG1, NAPSA, IER2, NAT1, YIPF1, CST2, CACNA1F, TMBIM1, RABEP2, ARHGEF19, FKBP5, ATRX, CELA2B, SLC66A3, DOCK8, LMNTD2, PFKL, SLC24A1, IMP4, MCRIP2,
CAPS, ZBTB7A, FLJ41757, CYB561A3, CLCA3P, HPS3, OMA1, FAM91A1, INHA, TM9SF4, FBXW4, RGS11, SPRYD3, FBRS, TRAF7, COMT, GLS, SERINC5, NAIF1, AQP6, SELE, ZDHHC24, MS4A14, KCNA10, POLD4,
DSCR4, TLR5, WARS2, MS4A4A, PIEZO1, DCUN1D3, TREX1, WASF2, TNIP1, TNFRSF1A, BABAM2, DTX2, FOXB1, UBALD1, AXIN1, SAT1, LOC100652768, SHC1, SARS2, PCBP1, ACTR2, RNF19B, CD82, DYNLRB2, CRYAA,
UNC45A, IZUMO1, NECAB3, SIX5, LINC00488, GUCD1, CMPK1, RILP, CA13, TMEM41A, GM2A, APOBEC3A, TRIM56, TNNI1, AUP1, UBE2A, FUT7, EPHA3, EDEM1, KPNA6, EEF1D, DIO3, SLC25A32, CAPN1, PEF1,
LTBR, SNAP23, CRTC1, STX4, MROH2A, RNF135, ADAMTS8, MAP2K3, KCNC2, MRPS22, CARD9, STYXL1, CARM1, TG, CRYBA1, TMEM63B, ZDHHC12, RPS6KA4, ABHD14B, DNM2, VEGFA, AQP7, SCO2, IKBKE, INPPL1,
C9orf43, GNPNAT1, ST6GALNAC4, TLR8-AS1, EPS15, LILRB4, CTSA, CPXCR1, ANKRD13C-DT, NUDT18, PTPN23, TMEM214, SIL1, TLX2, WIPI1, ACP5, BIRC7, MGAT1, LETM1, PLIN3, BAIAP2L2, NEIL2, PTPRJ, TNIP2, GCKR,
EIF2S3, MARVELD3, IFI35, DKKL1, OTUD5, LACTB, NAPG, PAX3, ELOVL1, PIP5K1C, ZNF473CR, FABP4, BMP3, PTBP3, SLC10A3, CCIN, MIER1, LOC100505555, CHPF, HSD17B12, CNNM4, TRIM55, SLC25A1, YWHAZ, DSC3,
RTN4RL1, ATP6V1E1, TYSND1, FHAD1, HMOX2, ADAMTSL5, ACOXL, TMED3, ESYT1, SLC1A5, TRIM66, EFHD2, ARHGAP28, TMEM63A, TRIM47, CDK6, FYCO1, B4GALT1, ADGRE5, PHF7, IL1RAP, STIM1, ORAI3, IL23A, SLC67A1,
AGPAT2, RNH1, CLCA4, SUSD3, ERLEC1, LYPD3, PAX1, POLM, PARN, RNF126P1, KRT17, NINJ1, SSR3, ABCC6, TNFRSF8, RETREG2, TMEM51-AS1, TAGLN2, GSTK1, PHOX2A, DCAF6, SWAP70, RABGAP1L, AP5B1, DESI1,
ADSS2, KLK9, KLF2, SNCG, SEMA4B, SMARCD2, SYNE3, SLC6A20, DNAJC16, IGHM, SLC35C1, ENDOD1, BTNL9, B3GNT3, KCNJ2-AS1, NANS, PIGQ, MMGT1, IQSEC1, GAPVD1, LOC284933, MPG, EEF2K, CD72, HLA-E,
RPL36, PARP3, NOP16, RGS1, MAFK, KCTD21, GFOD1, FAM107A, LPCAT4, STAMBPL1, SLC7A5, DUSP5, RPUSD1, RAB22A, MED18, PLEKHB2, PIGZ, UBE3C, ADGRF4, TBC1D10B, ARFGEF2, STUB1, SCAF1, OPRL1, ARPC1B,
HSPG2, FOSL2, REST, IL27RA, SERPINB4, CRTC3, ARHGAP1, CSRNP1, S1PR2, RRAS, CRTC2, CALML5, ARL2, CTLA4, ARAF, IL32, MRPS15, SERTAD2, PRMT2IP, EMC2
